Organism: Homo sapiens
Source: Harmonizome dataset Reactome Pathways
Set type: pathway
Association: protein-pathway associations from curated pathways
Measurement: association by literature curation

Genes (11):
ACACA ACACB CPT1A CPT1B CPT2 PPARD PRKAA2 PRKAB2 PRKAG2 RXRA SLC25A20

Set: Import of palmitoyl-CoA into the mitochondrial matrix
Link: http://www.reactome.org/PathwayBrowser/#/R-HSA-200425
